Phenotype: abnormally decreased mobility of migratory neural crest cell
Species: Xenopus laevis
Database: Xenbase phenotype annotations
Description: Abnormal(ly) decreased mobility of migratory neural crest cell (Temporary definition).
Identifier: XPO:0115664

Genes whose perturbation gives this phenotype (2):
- ets1.L (v-ets avian erythroblastosis virus E26 oncogene homolog 1 L homeolog): morpholino injection PMID:26198637
- ets1.S (v-ets avian erythroblastosis virus E26 oncogene homolog 1 S homeolog): morpholino injection PMID:26198637
